Organism: Drosophila melanogaster
Source: Gene Ontology annotations
Aspect: biological process
Evidence codes: IBA biological aspect of ancestor; IMP mutant phenotype

Genes annotated directly (2):
- smash (smallish): involved in, IMP PMID:29358210
- pyd (polychaetoid): involved in, IBA

Further genes annotated to more specific terms (4):
arm, Rho1, Sec5, Shrm

GO term: protein localization to cell-cell junction
A process in which a protein is transported to, or maintained, in a location within a cell-cell junction.
Identifier: GO:0150105
Parent terms: is a protein localization to cell junction
Child terms with annotated genes: protein localization to adherens junction (4)
